Organism: Xenopus tropicalis
Source: Alliance of Genome Resources disease annotations
Evidence codes: IEA electronic annotation

Associated genes (1):
- dock7 (dedicator of cytokinesis 7): implicated via orthology, IEA based on DOCK7 (Hsa)

Disease: developmental and epileptic encephalopathy 23
A developmental and epileptic encephalopathy characterized by onset in the first months of life of intractable seizures, severely impaired psychomotor development with poor or absent speech, cortical blindness, and dysmorphic facial features that has material basis in homozygous or compound heterozygous mutation in the DOCK7 gene on chromosome 1p31.
Identifier: DOID:0080415
Synonyms: DEE23; early infantile epileptic encephalopathy 23; early-onset epileptic encephalopathy-cortical blindness-intellectual disability-facial dysmorphism syndrome; EIEE23; epilepsy-cortical blindness-intellectual disability-facial dysmorphism syndrome
Parent terms: is a early infantile epileptic encephalopathy; is a autosomal recessive disease; is a developmental and epileptic encephalopathy
